Transcription factor: HOXC10 (homeobox C10)
Species: Homo sapiens
Database: ChEA3 tissue library, lung
Content: genes co-expressed with the factor in samples of this tissue

Co-expressed genes (300):
HOXC11, SF3B4, PIP5K1A, CDH24, ILF2, AC018641.7, ZNF687, CDX2, ANP32E, TARS2, MCIDAS, GSC, SRP54, GATAD2B, HOXD3, HOXC9, TDRKH, ENSA, HOXD13, TUBB2B, VPS72, INCENP, KISS1R, RAD54L, LYSMD1,
CTTN, BP-2171C21.6, PKMYT1, KIFC1, CDC45, PAK6, MSH2, BUB1B, MRPL9, SEMA6C, CERS6, CDCA5, HOXD11, SNRNP200, GTSE1, ARHGEF19, CRTC2, RRM2, PSMD4, HOXC6, PAQR4, CDH22, BMF, CDK2, BRMS1L,
DENND4B, SLC39A1, SETDB1, FADD, TFAP2A, E2F8, EZH2, ORC1, RFC5, HOXC5, MCM3, HNRNPA2B1, EDC3, HMX3, KIF4B, LIN9, BRME1, BAZ1A, HNRNPA0, PSMB4, DLX4, PPFIA1, NCAPH, CBX2, LMNB1,
C2CD4C, FBXO5, GNAT1, MCM7, EFNA3, HOXC13, NCAPD3, GBX2, BLM, CDCA8, ANKRD63, HDAC2, RCC2, PDX1, ALYREF, ADRA2C, RAD51AP1, DDN, NCAPG2, RP11-834C11.12, FANCG, VPS45, KIF18B, TEDC2, PI4KB,
HOXC4, PRORP, ATXN7L2, HJURP, EPN3, FOXM1, ZWINT, FEN1, UBE2QL1, UBE2T, USP39, CBX1, TROAP, IQGAP3, CDCA3, HNRNPAB, PRCC, DHX37, ADGRB2, NUF2, HOXD9, PRDM13, E2F3, POU2AF3, GAPDH,
RTEL1, MELK, RFC3, CEP131, VARS1, HAPLN2, HMGB3P10, CHTF18, KRT78, KREMEN2, CHERP, RP11-22B23.1, POU4F3, DCAF12L1, NRG2, HELT, CGN, BUB1, UHRF1, HROB, CLSPN, KIF1A, NUCLEOLIN, DNAJC11, RBM8A,
UBTF, TIMELESS, DUS1L, NKX2-8, SRRT, CDK8, LRRIQ4, DROSHA, PTBP1, BRSK2, MCM2, SNX6, HNRNPM, NXPH4, ZNF285BP, DUSP9, CERS2, MYBL2, RNGTT, ESPL1, SYNCRIP, DNMT1, OR2H5P, H1-0, NKX2-3,
SMG7, CDC20, KIF22, UTS2R, RIPPLY2, SCML2, SART3, MEX3A, WDR4, NEMP1, TRAIP, RCC1, CENPO, FOXA1, HCN3, B4GALNT4, ASF1B, ALK, SUPT16H, AC093838.4, NUSAP1, PARP2, LRPPRC, NDOR1, NELFCD,
GPHN, CALR3, ZNF142, HES1, PRRC2A, WDR62, NRTN, AC005307.3, GRIN1, JTB, SAFB, PPAN, SEPHS1, DTL, KIF2C, MSX2, AKAP1, ACAD9, TRIM37, CDCA2, SMPD4, SAPCD2, SF3A2, NOP2, SOX9,
TRMU, RNF31, SRSF1, DDX11, PSRC1, DBF4B, FZR1, PHB1P6, WRAP53, VSIG8, MARCKSL1, HMX2, TSLIG3B, PCDHB3, TPCN2, UBE2S, CDK11B, CCDC137, SHPK, DCAF15, SNRPFP2, KRT28, PCDHB2, IRF2BPL, KCNK15,
PRPF6, NUP160, TYMS, CYP1A1, CKS1B, SMG5, SLC5A6, CHAF1A, NUP155, TIGD3, ISL2, HNRNPA1, TK1, LDHB, IGF2BP3, DDX12P, AURKB, C1QL4, FBXO41, NCAPD2, MYBBP1A, TEDC1, PSMA6, TRAF4, CBX8,
ZSWIM5, MTA2, CENPL, POLD1, RP11-474G23.1, SNRPA, CTPS1, WBP11, TMEM198, SRSF9, TELO2, PANK4, AC017104.4, IGHMBP2, AC006486.9, LRRC45, MCM10, SACK1D, UBE2C, WDR70, SRPK1, RPS6KB2, IPO4, LSM14B, TFAP2C
